Regulon: WRKY45 binding targets
Species: Arabidopsis thaliana
Database: Plant Cistrome DAP-seq (O'Malley et al. 2016)
Family: WRKY
Product: WRKY DNA-binding protein 45
GEO sample: GSM1925717
Assay: DAP-seq on PCR-amplified, unmethylated leaf genomic DNA
Peaks: 3053
Target rule: peak summit from 1,000 bp upstream to 200 bp downstream of the gene start

Genes with a peak near their start (1188):
AT4G26550, AT5G59680, AT1G28950, AT1G26930, AT2G01740, GB1, LEA14, AT2G44370, NOXY2, AT5G58610, SDH2-3, ANL2, AT4G14280, AT1G62270, HAOX1, AT3G63050, AT1G53633, AT3G19800, EXO70H2, GER1, WRKY42, LECRKA4.3, AT5G49525, AT2G21850, AT1G09195,
AT1G15030, AT1G15450, AT1G51823, AT5G52810, WRKY8, AT1G75300, AT4G17910, AT3G22800, AT3G06665, ATSAC1B, AT5G10830, ATPMEPCRC, AT3G28480, TTA1, AT4G34480, AT1G61420, AT5G55131, AT5G25450, AT1G14600, AT1G49030, AT2G33847, AT5G45000, AT3G27416, AT5G48605, AT1G54880,
AT2G46535, LUL4, AT3G57480, AT1G79130, SCPL19, AT3G55050, VPS26A, AT3G27400, RBL6, BME3, AT4G18000, ESP, AT1G28840, MLO12, AT4G27852, WRKY7, AT5G37210, AT4G22850, AT5G12300, AT1G71280, nPAP, AT4G10220, AT1G61353, LCR60, AT2G43371,
PIRL1, AT1G54355, AT3G53270, CLPP5, NDL2, AT3G13437, ZIP2, CRK37, ERO2, AT1G78190, AT5G59990, AT5G54370, AT3G19120, OCT6, AT4G09120, AT5G16170, AT1G02410, AT2G18162, CYP71B7, MEK1, MIR829, KAC1, AT1G33880, RLP15, AT4G23330,
AT1G35340, TAF4B, HLECRK, LQY1, AT1G54890, WAKL2, AT3G04854, BSL1, WRKY30, GGPS4, AT5G25050, AT4G36470, AT3G20530, AT1G44020, SAUR21, ATECP31, GA2OX4, SERK5, AT5G03390, BAP2, AT1G27330, EP3, AT1G73740, AT3G46280, AT5G45760,
AT1G29670, GLOX1, AT1G27170, AT5G66490, AT4G14615, AT1G17850, AT5G41680, GLIP5, AGL66, AT4G13550, AT5G60750, AT2G08986, AT1G56540, AT3G57700, AT5G65495, AT3G29000, AT5G64100, AT4G14385, AT1G12760, MRPL11, AT1G33900, AT3G26910, AT4G19220, AT5G38900, AT1G03370,
AGL15, PP2-A3, AT1G24240, WAKL6, AT5G55132, AT3G08920, LPPepsilon1, AT5G47730, TMM, RGLG2, CBSX4, FLS4, MYB41, AT1G13550, AT2G44220, AAT1, AT2G19010, AT4G03460, AT2G16530, LCR37, AT2G14635, AT3G06210, LSF1, AT4G09784, AT3G15518,
AT4G17998, AT1G21380, AT4G23460, AT1G16670, AT3G22053, SYP42, AT5G28630, AT5G55600, RDUF1, AT3G43890, AT3G59570, ANX1, AT1G75710, AT5G53910, AT5G55610, AT1G02405, ZAR1, AT2G33890, AT1G05085, AT5G38250, NUDT5, AT1G66920, LECRKA4.1, CYP78A8, AT3G13335,
AT4G11550, NiaP, NSL1, PANK2, AT5G25040, AT3G45410, AT4G33820, AT2G01020, RLP13, AT2G43620, AT3G27090, AT1G23830, EDE1, AT4G31000, AT3G55410, AT2G05160, AT4G03443, AT3G11825, IPP2, FBW2, AT1G23710, AT1G19860, AT1G71691, AT1G64840, AT5G38340,
MED10A, AT1G66440, AT5G44585, AT4G08450, SWI3C, EXPA23, AT4G23860, AT2G33780, AT1G15400, APY1, BSK7, AT4G22285, MMD1, AT3G58520, AT5G18360, HVA22G, AT3G54530, SDR5, AT1G69790, LOG4, AT1G20515, AT2G31800, AT5G17680, OBE1, LAG13,
LOX3, AT5G62260, AT1G13010, ATAUX2-11, AT5G63900, AT5G60530, AT4G27640, AT4G11790, PEPKR1, AT4G16190, AT4G01740, AT3G49370, OTP87, AT3G03670, AT3G19010, CRK3, AMT1;1, WRKY29, AT5G53030, SNAP33, AT4G00905, STOP1, NPC1, UGT76C2, AT1G07310,
ABCB11, EDA3, AT5G44550, AT2G46380, AT3G20460, AT5G11970, SP1L4, IAA7, PHO2, AT2G36260, AT3G04700, ELF5A-3, BPEp, AT1G06135, AT5G63500, AT3G16940, AT4G14390, NAC052, MEE16, AT2G44390, AT4G20920, AT3G47110, PIRL6, AT1G67930, AT3G60540,
AT3G52520, AT4G22470, AT2G40920, MYB4R1, TPPC, MTHFR1, AT2G24620, FCLY, AT2G33960, AT5G38990, LPA1, AT5G57230, AT3G02430, EMB2744, AT4G18465, AT1G20640, AT1G07175, AT5G62420, AT2G27320, PP2-B5, AT1G53350, RWA2, AT1G31090, AT1G67635, AT1G75870,
AT2G29065, ABCC11, AT5G56960, AT3G51330, AT5G07150, ILL3, TT10, AT3G14140, ABCB12, AT4G14370, ABCB24, AT5G66675, AT2G37440, FQR1, SCRL21, AT1G26470, AT3G46850, AT5G40595, RPS2, AT2G37820, OGG1, AT3G17225, WRKY9, AT1G13485, AT2G41750,
AT4G25020, AT5G41140, ABCB17, AT1G08350, AT1G06330, AT1G24440, AT2G40008, LYM2, SPPL4, DUR3, AT3G63360, MEF3, AT1G68872, AT4G38480, AT5G05190, AT1G49020, AT2G47890, AT2G01010, RAPTOR2, AT5G41920, AT2G33930, AT5G59260, AT4G27657, AT3G19660, ENP,
AT5G53110, AT3G20260, PES2, MUB4, AT5G10820, AT3G07510, AT4G37100, AT3G12910, MUR4, AT5G47980, AT4G09130, AT3G60290, WAVH2, AT1G19240, PUB54, AT5G53990, NAK, AT1G72290, AT1G28930, AT5G42950, TCP20, FUS3, AT5G59270, AT3G15430, AT1G53935,
MYB107, RAP2.10, AT1G25390, ARI16, SPT42, AT4G25580, AT1G26100, UBC33, RTFL11, AT3G27150, AT2G19790, NIP3;1, UPS3, NAC001, AT5G44600, EBS1, MVD1, AT5G24040, POLA2, AT1G05930, AT1G65900, AT5G40080, AT5G02670, AT2G17760, AT3G01400,
VTC5, AT5G42420, AT5G44920, AT3G58720, RLP4, AT2G31810, AT1G02620, AT3G02790, AT5G01570, CAF1b, AT1G76370, AT5G42010, AT5G62560, AT1G76330, AT3G08910, AT1G72860, AT5G47740, AT5G03380, AT1G65690, AT3G19790, AT1G15670, AT5G42440, CYP705A33, SD2-5, AT2G42110,
IDL3, AT5G51680, AT2G15830, AKRP, VRN5, AT1G17160, AT5G22270, AT4G33830, AT3G50845, AT1G24330, AT5G58720, GAMMA-H2AX, AHP5, RKD4, BIR1, ABCG16, AT3G59695, AT4G18840, AT1G54700, LOL2, CPC, AT1G15410, AT1G78830, AT1G51820, Pol{lambda},
QSOX1, PER64, AT4G01735, AT2G42060, bZIP2, AT1G51860, AT5G15030, SOG1, NIP4;2, RPT2a, AT5G02920, AT5G38212, AT2G27660, CK1, EER4, AT1G48080, AT1G56460, CNX5, AT2G33950, CBL7, ETG1, AT1G72870, SEC14, PROT2, UVR8,
TAS3, CRK31, AT1G61400, AT4G37180, ckl4, AT3G21650, AT1G36970, AT5G54170, AT5G66480, NUDX25, AT5G67630, HB4, AT1G59910, AT5G48440, AT2G41178, AT1G26390, PRD3, AT3G54740, NPR4, CCX4, PDV2, AT2G24130, AT3G48237, PFI, AT3G57760,
AT1G27890, AT5G36930, AT2G28570, RLP2, AT1G48640, GPCR, AT1G63750, AT2G14878, eIFiso4G1, AT4G23970, AT1G74610, AT2G28990, AT2G33910, PHS1, AT4G32460, AT1G33475, AT5G44065, AT4G02200, GAUT6, AT5G51180, AT3G21338, CSLB01, AT1G05700, AT1G12030, PRS3,
AT3G06142, AT3G47670, HO4, ALPHA DOX2, AT5G44568, AT1G76780, AT5G19230, AT5G51800, AT4G08691, AT2G44380, AT4G09420, AT1G34320, GSTT3, AT3G29075, AT1G24230, AT1G74790, AT5G57040, AT4G22030, SUMO1, AT3G18640, AT2G43630, AT1G34750, CAD6, AT1G26690, AT1G16100,
AT2G33900, U2.2, AT5G23340, VMA10, HLL, CRK13, AT5G51160, EMB3137, AT4G11393, AT1G18382, EDA8, AT2G33970, AT5G64710, AT5G61660, AT1G11185, AT3G50860, AT4G09780, AT4G23720, S6K2, AT2G07687, AT1G66910, AT4G27840, AT3G54520, HAE, AT3G48240,
EXO70F1, CRK34, TBL30, AT1G28800, AT5G10340, PEP7, MSRB2, AT3G58610, AT1G73875, AT4G28380, AT1G28510, AT5G62930, AT3G47150, AT5G39020, CYP705A2, AT3G43550, FH19, AT5G46950, AT2G31345, AT2G15780, HR3, AT2G28960, RHS19, AT1G70420, AT1G23840,
AT5G41170, BXL3, AT4G13500, AT2G34330, AT1G65500, AT3G53600, AT5G32440, AT5G41100, AT4G27480, UBP11, UVH3, AT2G32220, AT1G60830, COBL5, AT4G34880, AT4G16650, NAC062, AT2G16592, AT1G23510, AT2G31990, AT1G30780, HVA22C, AT4G20100, AT3G57960, CCR1,
AT2G32090, AT4G14695, DRIP1, AT1G33840, AT2G20835, AT1G05575, AT5G10695, PRL, AT1G33610, AT5G44375, PPC1, CXE20, AT5G24610, CRCK1, LHT7, AT3G14740, AT1G16930, AT4G24780, CRK24, MYA1, AT5G10880, AT3G61035, GH3.17, MPK17, YDA,
AT2G20830, TOM22-V, AT1G68940, DOF4.7, AT2G34315, AT1G51850, MPK20, AT1G59950, ZAT11, AT2G29520, AT3G27120, AT5G41670, AT5G54860, AT5MAT, AT4G12090, UGT71C5, AT4G31460, CYP81D8, AT3G51360, AT1G13480, AT1G09410, AT1G55460, AT3G55252, AT3G04545, PHT4;6,
AT1G60420, LUL3, AT1G14390, LBD35, AT4G09775, AT2G44400, AT4G16400, AT1G28940, FH8, AT2G33940, EP1, PEN3, MYB16, ATSYTF, U2.5, PGIP1, PUP7, AT3G19663, TMKL1, AT1G63740, AT1G21520, AT1G35537, RAP2.7, SIEL, AT1G64295,
AT1G65907, AT5G63490, AT1G28790, AT1G76070, AT1G13000, BIA1, AT1G68945, AT1G48970, AT5G65166, AT1G30060, AT5G11620, AT2G01021, AT4G09770, AT3G17920, AT1G02360, EXLA3, AT5G46780, AT1G06137, AT5G15870, AT4G16195, AT3G48570, KU80, AT5G15880, Nek7, AT1G14990,
AT2G27590, AT5G50220, AT5G55100, AT4G24320, AT4G17940, CRK10, NHO1, AT1G69660, GER2, PPI2, AT5G48657, AT3G13594, AT3G59800, OTP86, VSR6, CYCA2;3, AT4G18900, LCR29, PHT4;3, RIN4, CYP86A2, EDS5, AT3G19630, AT3G62080, AT1G11050,
AT5G55055, AT5G18210, AT1G64385, AT5G40590, AT1G31175, PER4, AT4G33060, AT4G26830, AT1G31220, AT1G07160, AT3G19690, AT5G39370, AT5G09630, AT3G54780, AT4G24310, TOP3A, AT2G41810, AT4G02410, PEN2, IAA2, AT3G17410, I-2, MKS1, AT4G22840, emb2739,
AT2G40113, AT1G17640, AT3G48180, GLR2.5, ERO1, UGT71D1, AT4G22640, AT4G16840, MGH3, AT5G44660, AT1G70810, AT2G40995, AT1G14688, AT3G15130, RRP41L, CIPK21, AT1G10900, AT1G19380, OASA2, AT4G28780, CYP705A6, AT5G64540, AT5G51300, AT1G30540, AT4G29490,
AT1G55450, HRB1, TOP1BETA, ATR2, AT1G11785, AT1G74620, SUVR1, AT3G58600, SCAR4, NAC101, AT3G07200, EDA39, ARR6, AT4G03020, AT2G35910, JAZ1, VPS45, PAP1, AT1G50180, AT4G03440, AT3G46990, HB1, AT2G30300, IPK2a, AT3G44400,
MEE39, UGT75B1, PAT1, AT1G51790, AT1G69980, AT1G31390, AT2G05140, AT1G19880, AT5G25422, MIR778, ATE1, RALFL30, AT1G05450, AT1G17860, AT1G60783, AT5G66670, AT3G15357, AT3G62988, AT5G47700, AT2G22650, AGP6, ABCI12, ALPHA-VPE, AGP26, SYP121,
PAP9, AT2G29995, IKU2, WAKL4, AT2G01023, AT1G61470, AT5G07360, AT5G18370, PSK1, GAMMA CAL1, THO7, MAP2A, BPM5, AT3G22850, RPL24A, FDM1, TPR10, RANBP1, EPF1, MIR166e, AT3G49400, AT5G65490, ARSK1, AT3G27420, AT5G36925,
AT3G59780, 2A6, IRX15-L, AT3G32047, AT4G24290, AT3G18790, CYP81D7, AT2G32170, CARB, AT3G42550, AT4G10730, ABCG28, AT5G64830, AT1G26380, AT5G39580, AT1G30720, AT5G13890, CM2, AT2G14835, AT1G34050, ALAAT2, PH1, AT1G16225, AT1G64830, PIP5K3,
AT2G39980, DLAH, AT1G13605, SAG20, AT5G55060, AT4G02250, SPL12, AT1G08360, SYP111, BIP2, AT4G16180, AT1G02610, AT1G01660, AT2G21840, AT3G09030, MAPKKK14, PUM13, AT1G11490, AT2G38550, AT4G18460, AT3G49540, CYP705A22, APG12B, AT5G10690, AT1G15540,
AT4G34330, PP2-B6, AT5G25860, AT5G41675, AT2G43890, HXK2, AT1G27180, AT1G72060, CHX16, AT4G01700, RABA1b, CERK1, AT5G25440, AT5G40510, RPL4, IWS1, AT1G04555, AT2G45406, AT5G60320, AT4G15070, AT3G57640, AT3G12040, BAK1, emb2746, AT1G77290,
CRK2, AT2G35830, AT3G01513, AT5G42330, AT4G31875, AT1G15530, NPL41, AT1G48220, AT1G28390, GSTF7, CSN6B, TRX2, AT1G53163, SDR3, CYP705A12, AT3G51340, AT2G32580, AT1G43680, AT2G01790, AT5G49555, AT2G36440, OPCL1, HSL1, LOG3, AT1G07170,
AT3G55840, AT5G43260, MKK2, RKD3, AT5G39990, AT1G11925, TAP46, AT5G61260, ACD6, AT1G61460, AT5G54460, ABA2, CRK11, AT3G49130, AT2G32600, UMAMIT37, AT5G39365, INT3, AT4G21720, AT5G64541, ACA1, AT2G22030, RK3, AT3G48080, APL1,
AT1G55700, AT5G47710, LYK5, DABB1, AT3G22510, AT5G10150, AT3G51265, RIN3, PSBW, ZIGA4, AT5G24940, CYP86A4, AT2G30220, AT3G24610, WOX4, AT3G46370, AT2G38870, AT2G29790, AT1G20310, AT3G13030, WRKY15, AT2G02060, AT5G18500, AT1G74750, AT1G65481,
AT2G23520, AT3G49410, GSTU10, AT1G57906, AT3G23690, AT2G01480, AT4G24300, AT3G20380, SYP112, AT3G13440, CARA, PUM23, AT1G28810, MYB23, AT1G23330, AT4G29260, AT5G54760, AT3G27845, ILA, AT3G13500, AT3G23390, AT2G03810, AT3G09960, AT2G01560, AT1G47810,
TI1, CNGC3, AT5G38270, AT2G28940, AT2G39040, AT4G36945, AT4G30640, PTAC15, AT4G36700, AT5G22560, AT2G39518, AT5G39850, AT1G32720, PUB23, AT1G14650, AT3G44718, TFL1, AT1G52200, AT5G44910, GSTU8, AT2G46915, GLB1, LACS4, CP1, CAM2,
AT3G25400, ACLA-1, PA200, AT5G39770, AT5G06990, AT5G03370, AT1G48070, AT3G03700, AT1G13750, MES14, AT1G47497, AT4G27620, AT3G13662, AT1G72880, ATB' GAMMA, MLO14, AT2G07981, AT4G15563, CAM9, AT5G05710, AT2G04070, AT1G53635, AT1G25460, AT1G64380, AT3G20270,
AT3G62330, AT2G23321, AT4G20770, AT1G30630, AT1G51370, PWP2, AT1G70250, HEMA2, ERF53, AAE18, AT5G28823, AT2G36255, KTI1, AT1G67310, AT5G44470, AT1G77525, AT5G38210, OTP80, AT4G39560, SPL1, PAPS3, AT1G65486, WRKY26, AT1G11500, AT2G44770,
AT3G52580, AT1G65483, AT5G06480, EMB3123, AT4G34180, AT1G75860, AT5G57820, AT4G32360, SIB2, AT5G43960, AT3G48440, LSM3A, BIK1, CNGC17, OVA5, AT1G45231, AT1G72141, AT1G08670, AT1G28250, AT1G11040, AT3G11420, UPS1, AT3G09060, RPL12-C, AT1G80450,
RPM1, AT4G34150, AT2G23200, AT1G22200, AT5G39581, SAG24, CID10, ECA2, CNBT1, AT3G21940, PROPEP3, AUG1, AT5G02680
